# DNA-(abasic site) binding

Organism: Macaca mulatta
Source: Gene Ontology annotations
Aspect: molecular function
Evidence codes: IBA biological aspect of ancestor; IEA electronic annotation

Binding to a DNA site that has neither a purine nor a pyrimidine base. Apurinic sites can form spontaneously or when DNA glycosylase removes a damaged base.

Genes annotated directly (2):
- APEX1 (apurinic/apyrimidinic endodeoxyribonuclease 1): enables, IEA
- HMCES (5-hydroxymethylcytosine binding, ES cell specific): enables, IBA; IEA

Identifier: GO:0140431
Synonyms: DNA AP site binding; DNA-(apurinic site/apyrimidinic site) binding
Parent terms: is a damaged DNA binding
